negative regulation of platelet-derived growth factor receptor-beta signaling pathway (GO:2000587)
Rattus norvegicus, miEAA, GO Annotations indirect mature

microRNAs (2):
- rno-miR-145-5p
- rno-miR-9a-5p
